Prelingual Deafness
Homo sapiens, Harmonizome dataset DisGeNET Gene-Disease Associations

Link: https://www.disgenet.org/browser/0/1/0/C0011052
Set type: disease
Association: gene-disease associations curated from genetic association studies
Measurement: genetic association by data aggregation from genome-wide association and other genetic association studies

Genes (21):
- SMAD4 (SMAD family member 4)
- CACNA1D (calcium voltage-gated channel subunit alpha1 D)
- GJB6 (gap junction protein beta 6)
- TMTC2 (transmembrane O-mannosyltransferase targeting cadherins 2)
- JAG1 (jagged canonical Notch ligand 1)
- BDNF (brain derived neurotrophic factor)
- CLDN14 (claudin 14)
- POLD1 (DNA polymerase delta 1, catalytic subunit)
- MITF (melanocyte inducing transcription factor)
- PCDH15 (protocadherin related 15)
- SLC26A4 (solute carrier family 26 member 4)
- ESPN (espin)
- PJVK (pejvakin)
- GJB2 (gap junction protein beta 2)
- AK2 (adenylate kinase 2)
- OTOF (otoferlin)
- SERAC1 (serine active site containing 1)
- CDC14A (cell division cycle 14A)
- SLC26A5 (solute carrier family 26 member 5)
- PAX3 (paired box 3)
- GJB3 (gap junction protein beta 3)
